wobble position ribose methylation
Danio rerio, Gene Ontology annotations

The process in which the ribose base of the nucleotide at position 34 in the anticodon of a tRNA is post-transcriptionally methylated at the 2'O position.

Identifier: GO:0002130
Parent terms: is a tRNA nucleoside ribose methylation
Aspect: biological process
Evidence codes: IBA biological aspect of ancestor

Genes annotated directly (1):
- ftsj1 (FtsJ RNA 2'-O-methyltransferase 1): involved in, IBA
